# molecular carrier activity

Organism: Canis lupus familiaris
Source: Gene Ontology annotations
Aspect: molecular function
Evidence codes: IBA biological aspect of ancestor; IEA electronic annotation

Directly binding to a specific ion or molecule and delivering it either to an acceptor molecule or to a specific location.

Genes annotated directly (1):
- LOC100685620 (alpha-1-acid glycoprotein 1): enables, IBA

Genes annotated directly: enables, IEA (6):
STARD7 LBP GOLGA1 SERPINA6 MMAA TCN2

Further genes annotated to more specific terms (232):
PITPNA, ARV1, RANBP17, ZNG1, GET4, A0A8I3MZE1, SERINC3, STAR, HIKESHI, EMC9, CCS, ISCU, GLTPD2, KPNA6, HBB, MB, ATP8B4, STARD3, VMP1, CDC50B, PLSCR4, TRIAP1, A0A8I3NXY6, LOC100688853, CPTP,
NUBP2, LOC102156509, IPO5, IPO4, CLU, LOC111096475, A0A8I3NRR9, APOA4, ATG9B, APOE, LOC486036, OSBPL7, ABCA15, ATP13A1, PDZD8, NDUFAB1, ABCA14, ATP7A, PRELID3B, TIPE3, A0A8I3MJC5, TNPO2, KPNA4, IPO7, NUP42,
GET3, PITPNM3, XPO6, SPTY2D1, VPS72, ATP8A1, LOC609402, KPNA5, APOA1, EMC6, ATP10B, LOC100855634, BAG6, A0A8I3N554, CRLF1, ABCA17, HBM, ATG2A, ATP9B, ABCA16, GRAMD1C, A0A8I3P9J1, CALR, ABCB1, IPO11,
ANO4, ATG2B, CIDEA, SUPT16H, MMGT1, ABCA1, NUP214, OSBPL10, SERINC5, ABCA12, PITPNB, LOC485255, XPO1, PRELID2, PHETA1, OSBP, XPO5, NUBPL, ABCB4, LOC481017, VAT1, FABP1, ATP11B, IFT27, GLRX5,
PFDN2, IPO13, EMC4, KPNA3, ANO7, MTTP, NUBP1, A0A8I3MMT1, ABCG5, ATP10D, GAS1, ATOX1, PLSCR3, HIRIP3, GRAMD1B, TNPO3, TTPA, STARD4, LOC611901, NPC1L1, DAXX, NPC1, PLSCR5, CDON, XKR8,
ATP10A, STARD5, PFDN5, PRELID1, TSPO, MYD88, PITPNC1, TIMM10, ABCA6, ASF1A, PEX19, WRAP53, OSBPL9, ATP11C, IPO9, LOC119873296, COX18, IFT140, RFT1, ABCA13, FXN, DUSP16, APOA2, PLTP, EMC2,
A0A8I3PY06, NGB, PRDM12, CIDEB, PLSCR1, GLTP, CSE1L, APLF, IPO8, CIDEC, A0A8I3N3J2, GM2A, PHETA2, KPNA1, A0A8I3PMR6, CLPTM1L, PITPNM2, ATP8B2, ATP8A2, GRAMD1A, OXA1L, HBQ1, OSBPL3, ANKRD13C, EIF4ENIF1,
A0A8I3MM34, HBA, A0A8I3PQB1, XPO7, KPNB1, XPO4, KPNA7, SMARCAD1, PLEKHA8, EMC8, VPS13C, APOM, ATP9A, TIMM9, CHAF1A, WDR19, VBP1, WDR35, ATP8B1, PLEKHJ1, ABCA8, SNUPN, PEX1, RAN, ABCA7,
ABCA9, APOB, STARD3NL, COX17, ABCA5, A0A8I3PQ84, ABCG8, PEX6, EMC3, LOC119866208, AIP, APOA5, A0A8I3MVS3, ESYT1, VPS13A, BLTP3B, NUTF2, ABCA4, OSBPL6, C2CD2L, OSBPL5, TTC1, NFS1, A0A8I3NJE4, LOC609753,
ABCA3, ANO9, ATP11A, TMEM41B, TIMM22, GPR45, PLEKHA3

Identifier: GO:0140104
Parent terms: is a molecular_function
Child terms with annotated genes: lipid carrier activity (119); oxygen carrier activity (10); metallochaperone activity (14); sulfur carrier activity (1); nucleocytoplasmic carrier activity (39); phosphopantetheine-dependent carrier activity (2); protein carrier activity (49)
